Set: Muscle-erythrocyte
Species: Homo sapiens
Database: Enrichr library Tabula Sapiens
Set type: marker genes of a cell type
Resource: https://tabula-sapiens-portal.ds.czbiohub.org/

Genes (98):
- ADIPOR1 (adiponectin receptor 1)
- AHSP (alpha hemoglobin stabilizing protein)
- ALAS2 (5'-aminolevulinate synthase 2)
- ATP5F1E (ATP synthase F1 subunit epsilon)
- BLVRB (biliverdin reductase B)
- BNIP3L (BCL2 interacting protein 3 like)
- BPGM (bisphosphoglycerate mutase)
- BSG (basigin (Ok blood group))
- CA1 (carbonic anhydrase 1)
- CA2 (carbonic anhydrase 2)
- DCAF12 (DDB1 and CUL4 associated factor 12)
- EEF1A1 (eukaryotic translation elongation factor 1 alpha 1)
- EIF1 (eukaryotic translation initiation factor 1)
- EPB41 (erythrocyte membrane protein band 4.1)
- EPB42 (erythrocyte membrane protein band 4.2)
- FKBP8 (FKBP prolyl isomerase 8)
- FTH1 (ferritin heavy chain 1)
- FTL (ferritin light chain)
- GLRX5 (glutaredoxin 5)
- GPX1 (glutathione peroxidase 1)
- GSPT1 (G1 to S phase transition 1)
- GUK1 (guanylate kinase 1)
- GYPB (glycophorin B (MNS blood group))
- GYPC (glycophorin C (Gerbich blood group))
- HBA1 (hemoglobin subunit alpha 1)
- HBA2 (hemoglobin subunit alpha 2)
- HBB (hemoglobin subunit beta)
- HBD (hemoglobin subunit delta)
- HEMGN (hemogen)
- HSP90AA1 (heat shock protein 90 alpha family class A member 1)
- LGALS3 (galectin 3)
- MGP (matrix Gla protein)
- MIMS2 (mitochondrial inner membrane structural 2)
- MKRN1 (makorin ring finger protein 1)
- MT-ATP6 (mitochondrially encoded ATP synthase 6)
- MT-CO1 (mitochondrially encoded cytochrome c oxidase I)
- MT-CO2 (mitochondrially encoded cytochrome c oxidase II)
- MT-CO3 (mitochondrially encoded cytochrome c oxidase III)
- MT-CYB (mitochondrially encoded cytochrome b)
- MT-ND1 (mitochondrially encoded NADH dehydrogenase 1)
- MT-ND2 (mitochondrially encoded NADH dehydrogenase 2)
- MT-ND3 (mitochondrially encoded NADH dehydrogenase 3)
- MT-ND4 (mitochondrially encoded NADH dehydrogenase 4)
- MT-ND4L (mitochondrially encoded NADH 4L dehydrogenase)
- MT-ND5 (mitochondrially encoded NADH dehydrogenase 5)
- MT-ND6 (mitochondrially encoded NADH dehydrogenase 6)
- MYL6 (myosin light chain 6)
- NCOA4 (nuclear receptor coactivator 4)
- OAZ1 (ornithine decarboxylase antizyme 1)
- PA2G4 (proliferation-associated 2G4)
- PRDX2 (peroxiredoxin 2)
- RAD23A (RAD23 nucleotide excision repair protein A)
- RBM38 (RNA binding motif protein 38)
- RBX1 (ring-box 1)
- RIOK3 (RIO kinase 3)
- RNF10 (ring finger protein 10)
- RPL10A (ribosomal protein L10a)
- RPL12 (ribosomal protein L12)
- RPL21 (ribosomal protein L21)
- RPL3 (ribosomal protein L3)
- RPL30 (ribosomal protein L30)
- RPL32 (ribosomal protein L32)
- RPL34 (ribosomal protein L34)
- RPL35A (ribosomal protein L35a)
- RPL37 (ribosomal protein L37)
- RPL37A (ribosomal protein L37a)
- RPL41 (ribosomal protein L41)
- RPLP1 (ribosomal protein lateral stalk subunit P1)
- RPLP2 (ribosomal protein lateral stalk subunit P2)
- RPS11 (ribosomal protein S11)
- RPS15 (ribosomal protein S15)
- RPS18 (ribosomal protein S18)
- RPS19 (ribosomal protein S19)
- RPS24 (ribosomal protein S24)
- RPS27 (ribosomal protein S27)
- RPS3 (ribosomal protein S3)
- RPS4X (ribosomal protein S4 X-linked)
- RPS6 (ribosomal protein S6)
- RPS8 (ribosomal protein S8)
- S100A6 (S100 calcium binding protein A6)
- S100A9 (S100 calcium binding protein A9)
- SEC62 (SEC62 preprotein translocation factor)
- SERF2 (small EDRK-rich factor 2)
- SLC25A37 (solute carrier family 25 member 37)
- SLC25A39 (solute carrier family 25 member 39)
- SLC4A1 (solute carrier family 4 member 1 (Diego blood group))
- SNCA (synuclein alpha)
- SPTA1 (spectrin alpha, erythrocytic 1)
- TERF2IP (TERF2 interacting protein)
- TMSB10 (thymosin beta 10)
- TMSB4X (thymosin beta 4 X-linked)
- TOP1 (DNA topoisomerase I)
- TPT1 (tumor protein, translationally-controlled 1)
- TRIM58 (tripartite motif containing 58)
- UBA52 (ubiquitin A-52 residue ribosomal protein fusion product 1)
- UBB (ubiquitin B)
- YBX1 (Y-box binding protein 1)
- YBX3 (Y-box binding protein 3)
